Puberty, Precocious
Homo sapiens, Harmonizome dataset CTD Gene-Disease Associations

Link: http://ctdbase.org/detail.go?type=disease&acc=MESH:D011629
Set type: disease
Association: gene-disease associations by manual literature curation
Measurement: association by literature curation

Genes (1642):
IGF1, PTGS2, GNAS, PGR, CYP17A1, FOXP2, CYP11A1, CCND2, EGF, ENO2, AR, GDPD5, PRIM1, SLC1A5, RAD51, MET, CDC20, MGST3, KISS1, TGFA, CYCS, MDM2, CCNB2, LHB, CCL2,
BCL2, OLFM1, BUB1, SLC7A5, C3, ACTBL2, AHR, HMGB2, PVALB, CYP19A1, OLFML3, GREB1, CYP1B1, BAX, TSC22D1, CASP3, TFF3, AQP1, PVR, CYP1A1, NFIX, NR1I2, RFC3, NEDD4L, GALR2,
ABCC2, CYP1A2, GRIN1, GLUL, FOS, PPP1R3C, STAR, SPRR2F, HIF1A, CLDN4, ME3, FOLR1, LHCGR, KPNA2, IGFBP6, TNFRSF8, FAM107A, LMNB1, NR1I3, CDK2, CABLES1, FN1, MAPK1, CKS2, TP53,
DAPK1, GNRH1, MCM4, IL17RB, PPP2R2B, CCND1, CDK1, MCM5, CAMKK2, MFAP4, HIVEP1, CDC25B, CTNNB1, VEGFD, ESR1, CILP, KDR, PDGFRA, COL12A1, SOD1, UBE2C, PRKCA, NOTCH1, NR3C1, HOXB9,
SPOCK3, FSHB, CASP9, IDI1, GRIN2B, CDKN1A, PRLR, AK1, KIF15, CCNB1, MELK, CHAC2, KAT14, PSMB8, IL4R, SLC39A8, SLC6A6, RUNX2, DUSP1, CDC25C, TRIP13, CXCL14, NQO1, HSD11B2, THY1,
TNFRSF9, THBS1, TGFB1, PCDH9, MAPK3, NFIB, GALNTL6, CPAP, CCNE1, LEF1, GH1, CA8, MLPH, IL6, CCNA2, PRL, RORA, SFRP4, NELL2, CCNA1, GPX3, SLC29A1, ASPM, EPHX1, SEMA6A,
RPS16, CMA1, DMD, KIF23, ALPL, MAD2L1, SLC17A6, CHST15, CYP46A1, RRM1, SLC1A3, RGS9, TTR, EREG, ENO1, UGT1A1, GSR, AMH, VIPR1, CD70, MAPK8, SULT1E1, UHRF1, CENPF, CHN2,
CREB1, PARP14, ASB16, GPX1, TAT, CENPN, DNMT3B, IGF1R, CRHR2, KRT13, CTNND1, PPP1R1B, GSTT2, ZWILCH, PASK, CYP7A1, LEP, CXCL12, GSTO1, DNMT3A, IFNG, CAMK2A, SPP1, ITSN1, SLC5A5,
HSD17B1, RET, GAA, PIM1, TFAP2C, KIF20A, EBF3, LEFTY2, EIF4EBP3, GADD45A, SIAH2, DPYSL3, KLF9, ENC1, ERCC6L, TACSTD2, NCAPD2, PRIM2, MAPK11, CARTPT, SLC4A10, G0S2, MAPK13, E2F7, HSPA4,
TNFRSF25, CAMK2N1, IL1B, CAPN9, POU1F1, ITPR1, CRTAM, NNT, NAMPT, GABRG2, MCM6, AURKA, GRIN2A, OLIG3, FBN2, ATP5MC1, MBP, AURKB, INHBA, ABCC3, PTTG1, ANKRD12, NRG1, WFDC2, SPON1,
EPB41L1, DNAH8, CD6, ESR2, TPM1, SHBG, FLNA, ADM2, MYT1, PPM1J, SLC3A2, CDCA5, SMC4, CAMK4, GADD45G, JUP, SMC2, TIA1, CBFA2T3, FNDC1, FUT7, KIFC1, PRR32, CEBPD, TH,
SRD5A2, SFRP1, TMPRSS2, LPL, FGGY, BARD1, FBLN1, IL7, CAT, ITGB5, CALB1, NUF2, CSRP1, AKAP9, STMN1, HES2, GALR1, DOCK7, FOXL2, FASTKD2, FOXA2, RPS6KA3, NOS2, PRSS23, VEGFA,
UBE2T, JUN, SYT2, MTM1, OPCML, CSNK2A1, HAS2, GSTA2, GPR75, S100G, SLC38A10, ZFP36L1, TACC3, HOXA10, TXNRD1, RRM2, APOD, DNM1, GNG8, SPOCK1, CIB2, CSN3, UTS2, CDCA8, GPD2,
ARHGDIA, COL6A3, TNF, KCNMA1, PTGER3, HMGA1, MCM10, ALDOB, CLIC3, GRM3, LYPD1, GPR37, KRT10, SPC25, BRCA1, ECT2, HSP90B1, TSPAN12, IGSF9, SCX, CDON, MEOX1, CD320, RAG1, CCDC175,
PDE5A, ADAM20, WNT5A, BABAM2, XKR7, YWHAZ, SNCA, CRYAB, ZEB1, EPHA7, AKTIP, CDCP1, HJV, SEMA3A, LDB3, RACGAP1, ACTA1, TFF1, AKT1, ELAVL2, KIF5A, AGXT2, GABRP, PDE7B, CRLF1,
PRC1, DHRS3, MAF, MYCN, ATF4, LTA, FKBP4, ADAM12, SOSTDC1, PLPBP, EPHA5, GNG7, PHB2, DNMT3L, AMPH, PGC, ID2, ANO1, ETV1, ACER1, SST, MSH4, MSH6, TP63, ATM,
CAV1, CAPZA1, TNFSF14, KCND3, NOVA1, CPT2, CYP3A4, CFB, GPRC5C, NKD1, DIO1, PTPRN2, FOSL1, MAP3K1, PLCB1, BIRC5, HSP90AA1, KLF5, MMP7, FOXD1, CNPY1, ASXL3, ISM2, CCK, SLC18A2,
TPM3, PLCG1, ALDOC, EML2, PLXDC2, ASRGL1, WNT7A, CELSR2, INPP5A, STK38, PARVA, ATP7B, TGFBI, PTK2B, MACROD1, NUP155, TMED9, TIE1, RPL41, SRPRA, ACO1, SOCS2, GATA3, INHBE, KCNJ5,
MSMB, TUBA8, CYP2R1, FXYD1, PTPRJ, ASIC2, BEND4, NCOA2, PHGDH, RBP1, CCDC60, MT2A, IGFBP3, ANK1, SFXN2, MAL2, SCNN1A, UCHL1, LTF, BRCA2, ADAMTS9, TFF2, CKAP4, HS3ST1, CENPM,
RASSF4, CAP2, FST, DTNA, LBR, ATP1B1, FABP3, SNRK, BUB1B, PRKAR2A, MGLL, NUCKS1, FADD, SRC, NOP58, NALF2, KLF12, STARD3, CDC42BPA, CDH18, NLRP5, MMP27, URB1, ZBTB39, ANXA3,
PLK1, CXCL5, S1PR3, TNFSF12, RAB4A, GHR, TGFB3, MKI67, IGFBP2, NEFL, COCH, PDLIM2, GRK3, MOGAT1, MEX3B, PCNA, GCLC, NEFH, TSHB, ENPP2, DEUP1, PCDHB16, KRT85, FZD5, FHIP1A,
ADHFE1, HJURP, NCOA1, SLC1A2, BTG1, HES1, BHLHE40, GAPDH, ORM1, TOP2A, PTEN, GDF15, TIMM10B, BAD, CMPK2, SPC24, STAT3, CDC6, HMOX1, NFYB, KRT15, LTBR, GATA1, DDT, GJA1,
CITED2, NRP1, LGALS1, CLU, IL2, MCM2, CNTN4, CBLN4, ANKS1B, CLRN3, TSKU, C8B, ATP5F1E, CST6, CDH5, DIO2, GSS, IMPDH2, ATP5PD, UBE2L6, HSPE1, NABP1, EEF2, HSP90AB1, KCNQ2,
GPX4, CEBPB, INSR, ITGA7, PAPPA, HSD17B11, TNS3, PLCB4, KCNF1, F2R, LPAR2, PRDM13, ATOH1, SOX14, KCNG2, CD96, VSX2, RBM41, ALDH1A1, FLT1, ADIPOQ, RASGRP1, BIN1, ALAS1, IFIH1,
TK1, FIGNL1, ESRRG, ATP2B2, BAZ1A, CASP12, PDIA3, NASP, ITPR3, DDIT3, FANCI, SOX11, BMP4, FSHR, FOXO3, KRT14, SV2C, GALNT17, KRT78, QRFPR, RIT2, RPRD1B, KNDC1, SYT10, SLC2A2,
TAC1, HSPA1A, CDH1, QSOX1, IRAK2, NAB2, ACSL6, TIMELESS, CCL7, RFC5, PRNP, PDGFA, PARP1, SLC39A10, GINS1, EGFR, GALNT4, SELP, MMP2, ARK2C, LGALS3, CDK6, PLN, HSPA9, MAPK9,
CD8A, CEP55, FANCD2, UGT1A7, ATP6AP1L, LRRC26, MAB21L1, PCP2, NEUROD4, ST8SIA5, PROKR2, PLCXD3, ESYT3, SLITRK4, VTCN1, ATP6V1A, GOT2, PTGER1, PRKCE, PKM, CA2, GABBR2, OXTR, SOX2, TNFRSF11B,
CFI, ASPH, SHANK1, TPPP3, ALPG, PRDM8, SIX3, CLEC5A, TGFBRAP1, ATP5MK, ARNT, MRAP2, SNRNP35, RPS19, MDK, SPRR2C, MAPK14, LGALS3BP, CAPG, CD8B, FOXP1, PRSS8, NALCN, SCGB3A2, DNAJC6,
CALY, PRM1, PSD, TESMIN, DOK5, NFKB1, SLC6A3, ID1, HSD17B3, SLC16A3, SERPINA3, ST6GAL1, IER3, IRS1, BDNF, ACTG2, IGF2R, MSR1, SFRP2, WARS1, FBXO5, POLA1, MYH10, PGF, ITGAM,
KRT8, RMI2, ETNK2, ARVCF, FAT3, SPIN1, GPR137C, PSMB1, BRWD3, DKK4, TOMM7, MLXIP, ERCC2, CYP27B1, HNF1A, SERPING1, CDT1, CIDEA, NCAPG, IL1RN, EBP, SLC7A1, GPER1, NEIL2, TGFB2,
ESRRB, SLC16A8, NECTIN4, MYLK2, CNTLN, POLR1A, CYSTM1, TRDN, HDHD2, ARSJ, KDM6B, CTRC, SNAPIN, TUB, HSD17B7, MAP2K4, SLC39A14, INHBB, SLC8A1, IL23A, KRT17, CYP11B1, TPX2, DLGAP5, EPB41L2,
COL11A1, DLX4, NCAM1, SYTL5, IGFBPL1, AHNAK, ARHGEF39, IRAG1, PPM1E, TEX2, NTM, NR5A2, TPM4, MYBL2, HNRNPA2B1, CXCR4, BCAT1, S100A11, CENPE, ABCB1, PPP1R1C, ACSS3, KCNC3, ALG13, CEMIP,
RGS13, ADAM22, FGF6, SUSD4, POLE2, CTSB, LCN2, HMGCS1, CHRNA3, RELA, CASP7, CDCA3, ATP2B1, CSN2, TTK, LRRC17, B3GAT1, IGSF10, CTXN1, CBX2, NSL1, FARSA, FGF3, FCGBP, TUBA3E,
ITGAV, EGR3, EZH2, ALCAM, CISH, NFE2L2, CD14, MAFB, TSHZ2, DDIT4, ACOX3, ERP27, LHX1, CACNB2, PRUNE2, TIMP2, QSER1, UBE2W, ANKRD22, TMEM38A, SPRR2A, RGS16, FABP4, AKAP12, TBX3,
CTSD, SLC31A1, ACSL3, CCT4, WT1, STAT5A, RAD51AP1, CSTB, CD1D, E2F8, API5, GPR88, RNF141, PRCP, INTS7, ELK4, PPTC7, PRX, UHMK1, NECAB1, SLC12A8, KCNQ5, HBG1, CGB3, ITGA6,
RETN, HTR1B, COL18A1, SFN, ACP5, CP, GBP2, MAS1, BNIP1, THEM6, ADAMTS7, BCAM, SCN4B, ADCY10, SPATA13, MOBP, EPHA3, SPATA45, CLRN2, WDR72, MIS18A, ANGPTL3, HOXB6, HIRIP3, SPACA5,
URB2, TM6SF2, ARHGEF33, OR52E2, PBK, PTPN1, CASP8, TKT, HDC, CST3, F2, EPCAM, KCNJ12, FCGR1A, DVL3, GAPDHS, STX1B, PTCH2, PLCD3, DCPS, XK, HOXD1, CELSR3, POPDC3, NMNAT2,
MFAP3L, SENP1, HASPIN, STRIP2, PTPRU, TSPAN2, DDIAS, SLC6A14, GNG5, ATE1, PPARG, RELB, DES, UGCG, KIF2C, NR4A1, CEBPA, S100A10, ASS1, SCN2A, EXOC6, ROBO4, GPX6, INSM1, GAR1,
PLXNC1, CLMP, RAB5B, RCOR2, JPH1, AKAP10, FGD1, PCK2, HCFC1, ITGAE, STC2, SELENBP1, HSD17B2, BIRC3, CPA2, AKT2, CD9, EIF4E, NMT1, KISS1R, DTNB, RERE, HMGB3, METRN, BICD1,
UIMC1, C1QTNF4, ART4, MXRA8, SPINT1, ZSWIM6, SMPX, CD55, IGFBP4, GJB2, ACAA2, ABCC5, ERBB3, ZKSCAN2, RTL10, ACP7, WNT2B, CDH8, ITPK1, ASGR2, CCDC85B, PITPNM1, GLTP, TMEM45B, PADI4,
RBP7, NRXN3, NDUFA2, SRSF6, EZR, LOXHD1, TPGS1, NXNL1, SCP2D1, RBM12B, SPINT3, NIBAN3, ZNF773, LRRC72, LMNTD2, GSTA3, IL1R2, EGR1, YPEL1, RNF145, SAT1, DPH5, NECTIN1, MAP6, TCF21,
WAS, MYL6, CCT8, MYH14, ACTN2, MBNL3, MCM3, IL1A, MARCKS, HTR2C, HSPA8, SLC1A6, HLA-DQA1, CDH22, SLC38A3, CASP8AP2, RBM33, FAIM2, MMAB, CPA1, UQCR11, PFDN5, PTPRS, TRIOBP, PDK1,
CDKN2C, PSAT1, NPM1, CD36, ANAPC1, ERCC3, TNNT1, RGS8, ITGB3, ATP5F1B, BORA, SLC32A1, ST8SIA2, GPRC5B, SLC44A4, SATB2, KRT19, PLPPR2, SNHG9, ADRA1B, SRD5A1, TPI1, APOE, CD24, LYZL1,
TENM3, CDK16, TIMM8B, GRHPR, EOMES, ACSS1, TOPAZ1, RUFY4, ABHD1, TGM6, TTLL13, DMRTC1B, RPLP1, OXLD1, THNSL2, MXD3, RNF43, DAO, TOX3, PHF20L1, PHB1, SLC11A2, DDC, STAT1, SOD2,
CDKN3, UNG, TSPO, SERPINA1, BNIP2, FGF2, NPTX1, TRAIP, DAB1, PCP4, TIMP4, CORO2A, KCNE2, MICAL2, IQGAP3, PAFAH1B3, FASLG, MCL1, S100A6, TFEC, PDP2, FGF12, ESPN, THPO, LHX2,
ARHGAP26, TLN2, PTPN21, REEP5, CKB, PDE4B, KLF4, USP15, CPM, SKA1, GCGR, UOX, ATP5MF, FNBP1L, PDLIM3, APOA4, FILIP1L, NLRP2, PCDHA8, ALDOA, ITPRID1, MLIP, SMIM20, IQSEC3, NWD2,
WNT8B, PLPPR3, DCDC1, PDZD9, TSGA13, MAGEB16, GGNBP1, TMPRSS11A, MAMSTR, ICE2, ARHGEF38, PLEKHD1, TMEM179, ZSCAN30, POM121L2, GIPC2, EBF1, AKT3, SPRR2E, PIMREG, MGP, RSRC2, JAK3, G2E3, MATR3,
FGD4, PLEKHA6, H2BC5, DHCR7, DACT2, RBMX, SCN1A, MAP7, TOR3A, F11, SLIT3, UGT2B17, CDK4, FASN, TNFSF10, TINF2, MCF2L, RALGDS, HSPB1, MMP11, KALRN, LAMB2, RPL37A, ACVR2B, PSD3,
CD93, ZBTB10, CDH2, GOT1, PGK1, SULT1C2, SSTR3, BBX, CXCL10, TNFRSF12A, PDE7A, POLE, RHOB, CYB5A, FMO1, BRIP1, CKLF, AVPI1, KIF18A, DYRK2, STIL, FRY, DEFB114, MMP14, HSD3B1,
PIANP, OXT, CCDC70, GBX1, SHISAL2B, PXYLP1, MBOAT4, FRMPD4, MRGPRX2, TSPEAR, TNIP3, KSR2, LILRA6, SPRR2G, QSOX2, NXNL2, RBMS1, FXYD3, CENPK, S100A1, ATP6V1B2, ARPC2, KLK3, AQP3, KCTD12,
ESM1, OIP5, ABLIM1, NEIL3, CALB2, DHX9, SLC51B, SOD3, SLC22A6, FGFR2, SLC7A8, NRTN, DDX3X, ADRA2C, GNA12, SQLE, MEST, DUSP14, ESCO2, ANTXR2, SSR3, NAV2, SLC16A7, TOPBP1, C7,
KCND2, GADL1, IGFBP5, LOX, PTPRG, SAA2, F11R, PKP2, TRIM16, DACT1, LSR, PFKFB1, MSX2, SACS, TSPAN8, ITGAD, PLA2G2E, SLC4A5, RASGRP4, ARL16, SMIM1, PADI6, TBATA, MYRFL, CCDC85C,
LRRC55, RALYL, NANOS2, CLEC12B, GCLM, CPNE9, PRRG3, SCRT2, UNC80, DLEU7, MIR663A, PNMA8A, RAB36, CREBBP, PLCE1, GFRA2, NID2, GLS2, JUND, KNSTRN, FANCA, LTBP1, MEOX2, ADAM8, ATF3,
NME4, CASP2, CXCL8, CALR, ARNT2, CLDN2, HSD11B1, CAVIN3, ATP5PO, PNOC, TGFBR2, LIN7A, EMP2, CTTN, ITIH4, SGO1, FNBP1, MYC, BNIP3, FGF1, ARG1, CACNG7, MAFF, SPATA19, PRDM9,
URAD, STXBP5L, TMEM132E, CCDC8, TBC1D21, NUPR2, GABRA1, CCDC148, LRRTM3, FER1L4, PON3, LDHA, GDF10, SPRR2B, MAP2K5, HEXD, POLA2, RPS3, SEC61A1, GLI2, GLI1, HNRNPDL, CHRNA4, SLC26A7, PENK,
CCL19, CLDN7, FADS3, LRG1, IL10, APAF1, GPX2, CRIP2, EPHX2, PTMS, SLCO4A1, ATP2B4, RPL23, NAT8, NOTCH2, MKNK2, TTPA, SCARB2, CLDN5, KRT18, CYBA, ABCC1, ID3, BRINP3, PSMC3,
RAC1, IFITM3, PBX1, BPIFB6, DNAJC27, POU5F2, KIF17, NRG3, CENPU, GNG13, TDRD6, NOL4, ZFP57, SLC46A2, DRAXIN, MYH13, ATP6V1G3, L3MBTL4, COL24A1, GRAMD2A, ANXA5, ATP6V1G2, CHUK, ICAM1, ATF1,
DUSP6, INHA, AGR2, FLNB, TTC3, DBN1, BCL2L11, CCT5, YWHAQ, H19, PCDH7, LSP1, INCENP, CHAF1A, APLN, COX5B, DCK, PSMB10, CHAF1B, PEPD, TXN, CRH, CYP2E1, ASPA, DACH2,
CELF2, IL2RB, CCN1, GSK3B, TXNIP, RNF151, SRXN1, MDGA1, PPP1R3A, PJVK, ZBTB49, PADI1, SLCO2A1, ANP32A, H2AZ1, ANXA1, PYGM, NOP2, TRAF6, ACOX1, MGST1, UGT1A9, AFP, SPDL1, AXIN2,
HOXA1, NCAPG2, SLC39A4, GAS1, LY6E, COL3A1, AHSG, USP18, SLC27A1, VCP, MX2, PNRC1, AMBP, IHH, VCPKMT, EFCAB11, HSPA1B, CA7, ZNF22, DYNLL1, HSD17B14, EXTL3, E2F2, YWHAB, HSD17B10,
ARHGEF37, SEBOX, SRRM4, CNTROB, RMRP, MANBAL, TMPRSS13, KIF20B, COA5, PROCA1, CSMD3, DUSP19, PRMT1, ESPL1, INO80D, KCNG4, ZIC4, L1TD1, PABPC1, VSIG10, NHLH2, EIF4EBP1, NSDHL, SH2D2A, FKBP11,
SOCS3, RGS5, MMP9, PA2G4, OGT, PDE4DIP, CTSH, PTGIS, SLC5A1, AREG, ALB, ITGA4, NTRK1, SGK1, MAP1B, NUPR1, TNFRSF21, NCAPH, NCOR2, PCDH11X, ANKLE1, ACKR2, CA12, ACSL5, GTSE1,
LMBRD2, ASF1B, RBBP4, GRB2, KCNN4, MYO1B, SHCBP1, EEF2K, CDKN1B, INTS11, FAT2, PEX5L, XBP1, SCARF1, COPS9, OMG, ZMYND15, AGBL2, CLHC1, LANCL3, TCHP, ADAM32, PNPLA5, DOK6, NHLH1,
USP44, HBE1, ADAMTSL5, SLC41A1, SPAG16, CDCA2, DOHH, FKBP1A, EEF1G, AHCY, PAICS, PCSK9, CLDN3, TRIB3, IGFBP1, HGF, TNFRSF19, SHH, GRIA2, BTG2, SP1, MGMT, GSTM3, PDCD7, PSMA4,
SMPD3, SLC35F3, MCAM, BAG1, SNTG1, ERICH1, ACTB, MX1, NRAS, PLAGL1, MAL, GRM5, PSRC1, HSPA5, CASKIN1, WDR41, NRK, UQCR10, GPT, CELA1, LCN12, MAP7D2, PDE6H, IL1RAPL1, FAM217B,
TMEM139, SHC3, PTPRC, LPAR1, CAMK2B, RSAD2, ANGPT1, FMO5, CPE, COL1A1, SFTPB, VCAM1, PSMC5, TALDO1, CKS1B, MAPKAPK2, C1QA
